Organism: Homo sapiens
Source: MSigDB C2, Enrichment Map gene sets

Genes (40):
TNF, MAP2K1, MAP3K14, MAP2K3, EGF, CHUK, NFKBIA, MAPK13, FOS, NFKB1, TRAF2, MAP2K4, HRAS, MAP3K1, FASLG, PRKCA, PRKCQ, MAPK3, EGFR, HOXA7, PPP2CA, TNFRSF1B, CEBPA, MAPK1, SP1,
PRKCH, PRKCB, PRKCE, ETS2, MAP2K6, RIPK1, IKBKB, MAP3K5, RAF1, TNFRSF1A, RELA, MAPK8, BCL2, MAPK14, JUN

Pathway: BIOCARTA_KERATINOCYTE_PATHWAY
